# oxygen carrier activity

Organism: Macaca mulatta
Source: Gene Ontology annotations
Aspect: molecular function
Evidence codes: IBA biological aspect of ancestor; IEA electronic annotation

Binding to oxygen and delivering it to an acceptor molecule or a specific location.

Genes annotated directly (2):
- MB (myoglobin): enables, IBA; IEA
- NGB (neuroglobin): enables, IEA; IBA

Genes annotated directly: enables, IBA (7):
- HBA (hemoglobin, alpha 2)
- HBA1 (hemoglobin subunit alpha 1)
- HBB (hemoglobin subunit beta)
- HBE1 (hemoglobin subunit epsilon 1)
- HBG2 (hemoglobin, gamma G)
- HBM (hemoglobin subunit mu)
- HBQ1 (hemoglobin subunit theta 1)

Identifier: GO:0005344
Parent terms: is a molecular carrier activity
